Organism: Homo sapiens
Source: DrugCentral

Targets (35):
- ABCB1 (ATP binding cassette subfamily B member 1): pIC50 6.11; transporter
- ADRA1A (adrenoceptor alpha 1A): pKi 7.244; gpcr
- ADRA1B (adrenoceptor alpha 1B): pKi 7.463; gpcr
- ADRA2A (adrenoceptor alpha 2A): pKi 7.131; gpcr
- ADRA2B (adrenoceptor alpha 2B): pKi 6.991; gpcr
- ADRA2C (adrenoceptor alpha 2C): pKi 7.421; gpcr
- ADRB1 (adrenoceptor beta 1): pKi 6.851; gpcr
- ADRB2 (adrenoceptor beta 2): pKi 6.788; gpcr
- CHRM1 (cholinergic receptor muscarinic 1): pKi 5.169; gpcr
- CHRM2 (cholinergic receptor muscarinic 2): pKi 5.455; gpcr
- CHRM3 (cholinergic receptor muscarinic 3): pKi 5.33; gpcr
- CHRM4 (cholinergic receptor muscarinic 4): pKi 5.818; gpcr
- CHRM5 (cholinergic receptor muscarinic 5): pKi 5.633; gpcr
- DRD1 (dopamine receptor D1): pKi 6.06; gpcr
- DRD2 (dopamine receptor D2): partial agonist; mechanism of action; pKi 8.71; gpcr
- DRD3 (dopamine receptor D3): pKi 8.53; gpcr
- DRD4 (dopamine receptor D4): pKi 6.65; gpcr
- DRD5 (dopamine receptor D5): pKi 5.681; gpcr
- H1-0 (H1.0 linker histone): pKi 7.55; nuclear other
- HRH1 (histamine receptor H1): pKi 7.215; gpcr
- HTR1A (5-hydroxytryptamine receptor 1A): partial agonist; mechanism of action; pKi 8.15; gpcr
- HTR1B (5-hydroxytryptamine receptor 1B): pKi 6.1; gpcr
- HTR1D (5-hydroxytryptamine receptor 1D): pKi 7.2; gpcr
- HTR1E (5-hydroxytryptamine receptor 1E): pKi 5.097; gpcr
- HTR2A (5-hydroxytryptamine receptor 2A): antagonist; mechanism of action; pKi 7.9; gpcr
- HTR2B (5-hydroxytryptamine receptor 2B): pKi 9.444; gpcr
- HTR2C (5-hydroxytryptamine receptor 2C): pKi 7.36; gpcr
- HTR3A (5-hydroxytryptamine receptor 3A): pKi 6.202; ion channel
- HTR5A (5-hydroxytryptamine receptor 5A): pKi 5.906; gpcr
- HTR6 (5-hydroxytryptamine receptor 6): pKi 6.51; gpcr
- HTR7 (5-hydroxytryptamine receptor 7): pKi 7.69; gpcr
- KCNH2 (potassium voltage-gated channel subfamily H member 2): pKi 6.22; ion channel
- SLC6A2 (solute carrier family 6 member 2): pKi 5.68; transporter
- SLC6A3 (solute carrier family 6 member 3): pKi 5.492; transporter
- SLC6A4 (solute carrier family 6 member 4): pKi 6.83; transporter

Compound: aripiprazole
